GO term: T-helper 2 cell differentiation
Species: Mus musculus
Database: Gene Ontology annotations
Description: The process in which a relatively unspecialized T cell acquires specialized features of a T-helper 2 (Th2) cell. A Th2 cell is a CD4-positive, alpha-beta T cell that has the phenotype GATA-3-positive and produces interleukin-4.
Identifier: GO:0045064
Parent terms: is a alpha-beta T cell activation involved in immune response; is a T cell differentiation involved in immune response; is a T-helper cell differentiation; part of type 2 immune response
Aspect: biological process
Evidence codes: IDA direct assay; IEA electronic annotation; IMP mutant phenotype; ISO sequence orthology

Genes annotated directly (7):
- Batf (basic leucine zipper transcription factor, ATF-like): involved in, IMP PMID:20421391; IMP PMID:21572431
- Bcl3 (B cell leukemia/lymphoma 3): acts upstream of or within, IMP (results in acquisition of features of T-helper 2 cell) PMID:16081776
- Gata3 (GATA binding protein 3): acts upstream of or within, IDA PMID:20706986 | involved in, IEA; ISO
- Il4 (interleukin 4): acts upstream of or within, IDA PMID:20706986
- Kmt2a (lysine (K)-specific methyltransferase 2A): involved in, IEA; ISO
- Men1 (multiple endocrine neoplasia 1): involved in, IEA; ISO
- Myb (Myb proto-oncogene, transcription factor): involved in, IEA; ISO
